Organism: Homo sapiens
Source: Enrichr
Each entry lists genes annotated to a Gene Ontology biological process.

T Follicular Helper Cell Differentiation (GO:0061470): FOXP1, GPR183, ICOS, ICOSLG, IL21, IL6, PIK3R1, TBK1
Positive Regulation of Male Gonad Development (GO:2000020): CITED2, DHX37, NR5A1, SOX9, SRY, WT1
T-helper 2 Cell Differentiation (GO:0045064): BATF, GATA3, KMT2A, MEN1, MYB
TRAIL-activated Apoptotic Signaling Pathway (GO:0036462): CASP8, FADD, SPI1, TNFRSF10A, TNFRSF10B, TNFSF10, TRADD, ZDHHC3
TRNA 3'-End Processing (GO:0042780): ELAC1, ELAC2, HSD17B10, PTCD1, SSB, TRMT10C, TRNT1
TRNA Aminoacylation for Mitochondrial Protein Translation (GO:0070127): AARS2, DARS2, EARS2, GARS1, SARS2, TARS2, WARS2, YARS2
TRNA Decay (GO:0016078): ANG, DICER1, ELAC2, POP1, SLFN13, TRNT1
Sulfur Amino Acid Biosynthetic Process (GO:0000097): CBS, CTH, GGT1, MTHFD1, MTHFR, MTR, MTRR
TRNA Surveillance (GO:0106354): EXOSC10, EXOSC2, EXOSC3, EXOSC7, EXOSC8, EXOSC9, TRNT1, ZCCHC7
TRNA Thio-Modification (GO:0034227): CTU1, CTU2, MOCS3, MPST, URM1
TRNA Threonylcarbamoyladenosine Modification (GO:0002949): GON7, OSGEP, OSGEPL1, TPRKB, YRDC
Negative Regulation of Lymphocyte Differentiation (GO:0045620): ID2, IFNA2, IFNB1, IFNL1, INHA, INHBA, SFRP1
TRNA Wobble Position Uridine Thiolation (GO:0002143): CTU1, CTU2, MOCS3, MPST, TRMU
TRNA-type Intron Splice Site Recognition and Cleavage (GO:0000379): CLP1, TSEN15, TSEN2, TSEN34, TSEN54
Negative Regulation of Gonadotropin Secretion (GO:0032277): GJA1, INHA, INHBA, INHBB, NPVF
Telomerase RNA Localization (GO:0090672): NAF1, NHP2, NOP10, RUVBL1, RUVBL2, SHQ1, WRAP53
Telomerase RNA Localization to Cajal Body (GO:0090671): NAF1, NHP2, NOP10, RUVBL1, RUVBL2, SHQ1, WRAP53
Telomerase Holoenzyme Complex Assembly (GO:1905323): HSP90AA1, HSP90AB1, NAF1, NVL, PTGES3
Telomeric D-loop Disassembly (GO:0061820): BLM, POT1, RECQL4, SLX1A, SLX4, TERF1, TERF2, WRN
Tertiary Alcohol Biosynthetic Process (GO:1902645): CACNA1H, CYP11B1, CYP11B2, CYP17A1, CYP21A2
Tetrahydrobiopterin Biosynthetic Process (GO:0006729): DHFR, GCH1, PTS, QDPR, SPR
Tetrahydrobiopterin Metabolic Process (GO:0046146): DHFR, GCH1, NOS3, PRKG2, PTS, QDPR, SPR
Tetrahydrofolate Interconversion (GO:0035999): MTHFD1, MTHFD2, MTHFD2L, MTHFR, MTHFS, SHMT1, TYMS
Thiamine Transmembrane Transport (GO:0071934): SLC19A2, SLC19A3, SLC22A1, SLC22A2, SLC25A19, SLC44A4
Thiamine Transport (GO:0015888): SLC19A2, SLC19A3, SLC22A1, SLC22A2, SLC35F3
Thiamine-containing Compound Metabolic Process (GO:0042723): ACP3, SLC19A2, SLC19A3, SLC25A19, THTPA, TKTL1
Thorax and Anterior Abdomen Determination (GO:0007356): BASP1, DCANP1, NEUROG1, TIFAB, WT1
Thrombin-activated Receptor Signaling Pathway (GO:0070493): DGKQ, F2, F2R, HPGD, IQGAP2, PLEK
Thrombopoietin-mediated Signaling Pathway (GO:0038163): CIB1, JAK2, MPL, RBM15, SH2B3, STAT5A, THPO
Thyroid Gland Development (GO:0030878): FOXE1, HOXD3, NKX2-1, NKX2-5, PAX8, SIX1, TBX1, TG
Thyroid Hormone Generation (GO:0006590): CPQ, CTSK, DIO1, DIO2, FOXE1, SLC5A5, TG
Thyroid Hormone Transport (GO:0070327): CRYM, SERPINA7, SLC16A10, SLC16A2, SLC3A2, SLC7A5, SLC7A8, SLCO1C1
Toll Signaling Pathway (GO:0008063): IRAK1, IRAK2, IRAK3, IRAK4, MYD88, PALM3
Toll-like Receptor 2 Signaling Pathway (GO:0034134): IRAK1, LGALS9, PIK3AP1, RIPK2, TLR2, TNIP2
Trans-synaptic Signaling by Trans-Synaptic Complex, Modulating Synaptic Transmission (GO:0099557): CBLN1, CBLN2, GRID1, GRID2, NRXN1, NRXN3
Positive Regulation of miRNA Processing (GO:1903800): BMP4, DGCR8, RIPK1, TGFB1, TRUB1
Transcription Pausing by RNA Polymerase II (GO:0160239): NELFA, NELFB, NELFCD, NELFE, SUPT4H1, SUPT5H
Transcription-dependent Tethering of RNA Polymerase II Gene DNA at Nuclear Periphery (GO:0000972): LDB1, NUP107, NUP133, NUP155, NUP98, PCID2, RAE1
Transepithelial Ammonium Transport (GO:0070634): RHBG, RHCG, SLC12A1, SLC12A2, SLC9A4
Transepithelial Chloride Transport (GO:0030321): BEST1, CLCN7, CLCNKA, CLCNKB, OSTM1, SLC12A2, SLC26A6

Collection: GO Biological Process 2026
